Set: C8orf37-AS1
Species: Homo sapiens
Database: Enrichr library lncHUB lncRNA Co-Expression
Set type: genes whose expression correlates most with the named gene across public RNA-seq samples
Resource: https://amp.pharm.mssm.edu/lnchub/

Genes (100):
LTC4S, IFT70B, KCNK15, SPATA17, IFT22, RNF5, OSCP1, RNF181, MRPL24, WT1, TATDN1, NDUFA7, ZNF467, PIERCE1, DNAAF8, ATP5MF, ATRAID, CTXN1, HIGD2A, TMEM223, PDE6B, TMEM9, NDUFS8, NAXE, C6orf52,
SNAPIN, SUSD3, TMEM14C, BANF1, ELOC, GLI4, FOLR1, DNAJC4, PSENEN, LYRM1, CCDC24, TMEM179B, KLHDC9, HAX1, ARMC10, NDUFB9, ENY2, IFT46, C2orf76, OST4, ARV1, TMEM14B, SLC50A1, FTCDNL1, TMEM258,
PIERCE2, POLR2K, POLR2J, VPS28, RBIS, PGLS, CCDC89, NPR1, WDR93, AGBL5, LCA5L, MOSPD3, NDUFB4, ANKRD13C-DT, PYCR3, TMEM35B, LSM3, DPY30, DOK7, DNAAF4, CETN2, ZMYND12, TMEM219, CFAP68, MORN2,
LAMTOR5, SHARPIN, PPP1R35, MAF1, NDUFAF6, JTB, DNAJC19, SMIM19, NXNL2, DPCD, STYXL1, EEF1AKMT1, DNAJC30, PPP1R16A, E2F5, GGPS1, KRTCAP2, RSPO1, PIH1D2, SPA17, LRRC61, RPP38, EBAG9, CFAP418, METTL26
